Late Phase of HIV Life Cycle
Homo sapiens, miEAA, miRPathDB Reactome mature

microRNAs (17):
- hsa-let-7b-5p
- hsa-miR-1180-3p
- hsa-miR-15a-5p
- hsa-miR-15b-5p
- hsa-miR-16-5p
- hsa-miR-195-5p
- hsa-miR-31-3p
- hsa-miR-324-5p
- hsa-miR-376a-2-5p
- hsa-miR-423-3p
- hsa-miR-4760-3p
- hsa-miR-484
- hsa-miR-615-3p
- hsa-miR-6508-5p
- hsa-miR-652-3p
- hsa-miR-664a-3p
- hsa-miR-8067
